Organism: Homo sapiens
Source: miEAA, miRWalk GO mature

microRNAs (35):
hsa-let-7e-5p, hsa-let-7i-5p, hsa-miR-1229-3p, hsa-miR-124-3p, hsa-miR-1301-3p, hsa-miR-130b-3p, hsa-miR-148b-3p, hsa-miR-155-5p, hsa-miR-16-5p, hsa-miR-193b-3p, hsa-miR-19b-3p, hsa-miR-20a-5p, hsa-miR-222-3p, hsa-miR-23b-3p, hsa-miR-26a-5p, hsa-miR-26b-5p, hsa-miR-296-3p, hsa-miR-29c-3p, hsa-miR-30a-5p, hsa-miR-31-5p, hsa-miR-320a-3p, hsa-miR-324-3p, hsa-miR-328-3p, hsa-miR-335-5p, hsa-miR-34a-5p,
hsa-miR-375-3p, hsa-miR-378a-3p, hsa-miR-425-3p, hsa-miR-484, hsa-miR-605-5p, hsa-miR-615-3p, hsa-miR-744-5p, hsa-miR-92a-3p, hsa-miR-93-5p, hsa-miR-96-5p

microRNA set: GO0016706 oxidoreductase activity with incorporation or reduction of molecular oxygen 2 oxoglutarate
